Set: KIF4A
Species: Homo sapiens
Database: Harmonizome dataset NURSA Protein-Protein Interactions
Description: kinesin family member 4A. This gene encodes a member of the kinesin 4 subfamily of kinesin related proteins. The encoded protein is an ATP dependent microtubule-based motor protein that is involved in the intracellular transport of membranous organelles. This protein also associates with condensed chromosome arms and may be involved in maintaining chromosome integrity during mitosis. This protein may also be involved in the organization of the central spindle prior to cytokinesis. A pseudogene of this gene is found on chromosome X.[provided by RefSeq, Mar 2010] (NCBI Entrez Gene Database, 24137)
Link: http://www.ncbi.nlm.nih.gov/gene/24137
Set type: interacting protein
Association: protein-protein associations by co-occurrence of proteins in complexes recovered using IP-MS
Measurement: protein complex by immuno-precipitation followed by mass spectrometry

Genes (7):
- SHMT2 (serine hydroxymethyltransferase 2)
- ZBTB33 (zinc finger and BTB domain containing 33)
- KIF4B (kinesin family member 4B)
- CSTF2T (cleavage stimulation factor subunit 2 tau variant)
- FECH (ferrochelatase)
- CSTF3 (cleavage stimulation factor subunit 3)
- GRHL1 (grainyhead like transcription factor 1)
